Ateles fusciceps robustus: curated Gene Ontology annotations
Source: UniProt-GOA
Evidence codes: ISS sequence or structural similarity

extracellular region (cellular component, GO:0005576)
- CAMP (Cathelicidin antimicrobial peptide): located in, ISS

vesicle (cellular component, GO:0031982)
- CAMP: located in, ISS

neutrophil activation (biological process, GO:0042119)
- CAMP: involved in, ISS
